# heat shock-mediated polytene chromosome puffing

Organism: Drosophila melanogaster
Source: Gene Ontology annotations
Aspect: biological process
Evidence codes: IDA direct assay; IEP expression pattern; IMP mutant phenotype

The decondensing (loosening) and swelling of the chromosomal sites of heat shock genes on polytene chromosomes in response to a heat shock stimulus.

Genes annotated directly (9):
- Hsp70Aa (Heat shock protein 70 Aa): involved in, IMP PMID:16204210
- Hsp70Ab (Heat shock protein 70 Ab): involved in, IMP PMID:16204210
- Hsp70Ba (Heat shock protein 70 Ba): involved in, IMP PMID:16204210
- Hsp70Bb (Heat shock protein 70 Bb): involved in, IMP PMID:16204210
- Hsp70Bbb (Heat shock protein 70 Bbb): involved in, IMP PMID:16204210
- Hsp70Bc (Heat shock protein 70 Bc): involved in, IMP PMID:16204210
- Nup50 (Nucleoporin 50kD): involved in, IDA PMID:20144760
- Nup98-96 (Nucleoporin 98-96kD): involved in, IDA PMID:20144760
- Parp1 (Poly-(ADP-ribose) polymerase 1): involved in, IEP PMID:12543974; IMP PMID:12543974

Identifier: GO:0035080
Parent terms: is a cellular response to heat; is a polytene chromosome puffing
